Organism: Homo sapiens
Source: miEAA, GO Annotations indirect mature

microRNAs (2):
hsa-miR-149-5p, hsa-miR-30a-5p

microRNA set: base-excision repair, DNA ligation (GO:0006288)
